EZH2 23942234 ChIP-Seq MYOBLASTS AND MYOTUBES Mouse
Mus musculus, Enrichr library ChEA 2022

Study: PMID:23942234
Set type: target genes near binding peaks of a transcription factor in ChIP experiments
Resource: https://maayanlab.cloud/chea3/

Genes (777):
Scarf2, Plec, Pkp4, Proc, Riok3, Adam33, C8g, Radil, Aaas, Pax2, Jak3, Igfbpl1, Ache, Matn4, Tm7sf2, Slc1a2, Trrap, Dock1, Mapk11, Sox14, Ccno, Adam11, Gpr173, Asb8, Lpar5,
Prr15l, Tnrc6c, Slc6a5, Asap1, Lifr, Cacna1i, Grap, Kcnh3, Birc6, Map4k3, Unc13d, Msh5, Scfd2, Sfswap, Ttll12, Sema6b, Sack1h, Ercc4, Ap3d1, Ptx4, Svop, Prdm12, Ptprj, Coro1c, Ccdc30,
Mitf, Taf5, Slc30a3, Slc9a5, Gsx2, Smo, Fbxl19, Rtbdn, Npas4, Kif20a, Ppp1r8, Chadl, Crybg3, Rbfox3, Nkx2-5, Trmt1, Mlec, Egr4, Bcl11a, Slc12a3, Mcts2, Mat2a, Dennd3, Cdc42bpb, Setx,
Hkdc1, Prlhr, Rac2, Ppp1r1b, Ripply2, Kdm6b, Dusp5, Shb, Mapk12, Dus3l, Kremen2, Ggn, Hoxd10, Tbkbp1, Foxk1, Prph, Fam163a, Alpl, Rims2, B4galt7, Med15, Hmx3, Tfap4, Chgb, Chst12,
Arid3c, Mtss1, Nrg2, Kcnk12, Fads2, Rtn1, Ube2q2, Hoxb9, Rnf220, Ctnnb1, Afap1, Hoxb5, Srd5a2, Lrsam1, Myh10, Aicda, Syt16, Zfpm1, Slc18a3, Wwp2, Tmem132a, Ablim2, Kcnk15, Dlx5, Fes,
Celsr1, Naaladl1, Dnmt3b, Vwa5b2, Cacnb3, Dzip1l, Rasa3, Crispld2, Tspan5, Pisd, Ddx54, Slc2a7, Pak6, Kcnc4, Flywch1, Mast1, Rara, Hes3, Git1, Scarb1, Txnrd1, Sfxn3, Mnx1, Itgb4, Ctnna3,
Rnf38, Flnc, Lgr6, Zic2, Mtrr, Gpc1, Lrrc8c, Zfp512b, Lars2, Syt2, Pdgfb, P4ha2, Stxbp1, Fam78a, Deptor, Srp68, Pou3f3, Socs7, Mta3, Clcn2, Hnf1b, Sox18, Lztr1, Npas1, Uncx,
Prss21, Kcnh6, Hoxb7, Gprin2, Rad23b, Serinc5, Duoxa1, Hcn2, Slc4a1, Arhgap22, Fjx1, Sf3a1, Dcaf15, Slc16a9, Pou4f2, Vwf, Alox12, Wfikkn1, Fbxl18, Notum, Lmx1b, Synj2, Fam171b, Lin28a, Pck2,
Hrh3, Prdm6, Tnpo2, B3gnt6, Wnk2, Mcm3ap, Fam43b, Cacnb2, Grin1, Nop2, Rps6kl1, Cyp2u1, Ppp6r2, Mgat4b, Csf2ra, Alx3, Golga7b, Mafa, Neurog1, Tmbim6, Srcin1, Cdk5rap2, Taf8, Foxq1, Has1,
Dip2a, Scrib, Ncan, Hnrnpm, Wnt7a, Crcp, Prkch, Neurod2, Scrt2, Dmrta1, A4galt, Ppp1r13b, Tgfbi, Onecut3, Galnt9, Tlx1, Ccs, Dhodh, Ccnf, Igf2bp1, Cacng2, Rnf8, Bmp3, Cnpy1, Tspan15,
Nlrp6, Bcan, Cdc42ep1, Dock9, Cdx2, Anks1b, Tesc, Ccdc102a, Lamc1, Tfcp2, Cdh22, Tcf7l2, Kcnj4, Foxn4, Srrm3, Vars2, G3bp1, Acvr1b, Gak, Flna, Thada, Comp, Flnb, Ctdspl2, Foxred2,
Cyp26a1, Tfap2e, Trpc3, Cenpe, Ddx27, Tnxb, Lhx1, Ift140, Fbxo17, Relb, Mthfd2l, Rad23a, Kdm2a, Hoxb8, Dst, Lima1, Sfi1, Ercc8, Per2, Cacna2d2, Six6, Phlpp2, Sox2, B3gat2, Fstl3,
Uggt2, Dctpp1, Adra2b, Aldh1l1, Sox5, Gng7, Farsa, Zc3h7a, Slc7a14, Epb41l2, Sirpa, Pcolce, Lmtk3, Rrp7a, Ddr1, Fbxo2, Sp9, Myo1c, Soat2, Fkbp8, Mdga2, Tex14, Agap2, Syce3, Elfn2,
Ctnnbip1, Cecr2, Nfic, Gnas, Sez6, Chl1, Stk40, Psmb9, Vwa2, Kcnq2, Pphln1, Hspa5, Ninj2, Ascl1, Ina, Llgl2, Cxcl14, Secisbp2l, Bhlhe23, Slc11a2, Shank1, Abca2, Fbrsl1, Kif21a, Ttbk1,
Pde4c, Hoxd9, Cdk5r2, Gdf15, Polr3a, Ecel1, Il1rapl1, Coxfa4l2, Wnt3, Pfdn4, Nsf, Sgsm3, Mapk6, Tet3, Camk2b, Gfi1, Atcay, Dot1l, Cth, Col23a1, Arid2, Lrrc10b, Sim2, Crhr2, Dlgap4,
Dlgap2, Mgat5b, Lrp1, Espn, Gsc2, Hcrtr1, Rapgef3, Tbx21, Esrrb, Hgs, Stk10, Qrich2, Gli1, Mybbp1a, Emx1, Ovol2, Galr3, Mef2d, Ccr10, Ndufs7, Foxd1, Ywhag, Znrf2, Brd8, Esrp1,
Grk5, Crb3, Ppara, Cnn2, Polr1e, Ltbp1, Llgl1, Cnih3, Plxnc1, Cbln1, Rab3a, Itpr3, Rdh5, Prpf8, Vegfa, Prkaca, Ap4s1, Actn3, Lrrc24, Hhipl1, Trim71, Ddx3x, Col4a2, Pitx1, Lonp1,
Tcf7l1, Foxl2, Dnmt3a, Slc32a1, Sema4d, Pik3c2g, Rrp12, Irs4, Hectd2, Cep350, Tchh, Fhod1, Itln1, Hoxb6, Cd160, Galr2, Il23a, Fam193b, Pus7l, Myh9, Zswim4, Dcaf5, Aqp3, Panx2, Pvalb,
Wnt6, Gbx1, Fgfr3, Rasal3, Htr7, Mrps18b, Thop1, Crhr1, Ppp2r5d, Rarg, Shq1, Adcy8, Supt6, Col5a1, Midn, Aatk, Ncor2, Kcnk4, Clip1, Cimap1b, Lgr5, Insig2, Plcb2, Tfeb, Rasgrp2,
Syt6, Top1mt, Adcy5, Cyp24a1, Vps18, Ly6h, Tigd5, Lamb2, Stil, Vipr2, Slc38a6, Zdhhc14, Fbxl20, Nkx3-1, Nat8l, Acox1, Sbf1, Ncln, Epha8, Cd5, Barx2, Adcy6, Dpf3, Sos1, Tex2,
Podnl1, Nceh1, Dgcr2, Nuak1, Slc9a3, Stradb, Banf2, Ccnt1, Cacna1a, Spata13, Kctd20, Bdh2, Olig2, Mpst, Nefl, Sybu, Wipf1, Phc3, Hip1, Thap1, Farp1, Nkiras2, Dhx37, Celsr3, Nfatc2,
Rhobtb1, B3gnt8, Wdr13, Pou3f1, Dap, Acan, Col6a3, Fgf4, Hes6, Tead3, Neurog2, Tgm7, Nrxn2, B4galnt2, Crtac1, Spaca1, Med16, Klf10, Diras1, Tulp4, Sost, Tlx2, Stau2, Myb, Syne1,
Pgbd5, Helt, Fam43a, Gpaa1, Nr2e1, Rap1gap, Fibcd1, Trim67, Lbx1, Psd, Slc45a3, Lhx3, Tbc1d14, N4bp1, Lrrc26, Slc52a2, Bcl6, Lhx5, Fezf2, Tgfbr3, Thpo, Prim1, Trerf1, Aimp1, Mogs,
Lemd1, Adad2, Grin3b, Lmf2, Phf21b, Bysl, Eif3d, Csf1, Hoxb3, Jarid2, Nisch, Cpsf1, Gabbr1, Troap, Nfix, Inhbb, Nr4a1, Ypel4, Ccnjl, Krt83, Vax1, Dclk2, Bag6, Pabpc4, Arhgap27,
Mapkapk3, Myo7b, Elfn1, Thoc6, Hes2, Trim50, Ddx23, Ttc28, Xkr7, Sphk1, Gad2, Mta1, Sap30bp, Ubqln4, Lmnb2, Nbr1, Foxd4, Npas3, Lama5, Pnpla7, Phactr2, Gga1, Ncam2, Fev, Rph3al,
Wnt7b, Ash1l, Ttc16, Ihh, Bsg, Fndc3b, Casz1, Wnt1, Gcgr, Srgap3, Hapln4, Wnt3a, Eppk1, Prex1, Skor1, Efna2, Rnf150, Letm1, Per1, Wbp2, Asap3, Cdh20, Ccdc85c, Cdk8, Hrk,
Tnrc18, Greb1, St6galnac6, Abca4, Kcna2, Cpsf4, Dgat1, Ttll6, Map3k2, Diras2, Kcng1, Acta1, Unc5a, Alg12, Znfx1, Camk4, Foxb1, Pick1, Kcnj9, Cdca4, Ptpru, Cbfa2t3, Tg, Hs3st6, Ntn5,
Lhx8, Dgka, Crabp1, Triobp, Rassf2, Gjc2, Slc35d3, Plk5, Rprml, Hmbox1, Sfrp5, Nfasc, Disp2, Vps37b, Dgki, Micall2, Prmt2, Chrac1, Snai3, Sqstm1, Strn, Nptx1, Wnk4, Trio, Hoxb13,
Kif13a, Zzef1, Jakmip1, Med13l, Fgf9, Aoc2, Rab11fip3, Snap25, Lhx4, Cyp2w1, Litaf, Prkar1b, Amh, E2f3, Bcl7a, Slc52a3, Plxnb2, Drc4, Kif1a, Filip1l, Ubap2, Sall4, Zfyve28, Dpy19l3, Lmf1,
Mcm2, F12, Kif26a, Ltb4r2, Ocln, Enthd1, Gbx2, Acvrl1, Wdr33, Arid1b, Cngb1, Fbxo25, Tns1, Kcnk13, Ncapg2, Heatr3, Myo9b, Ptger3, Fgd2, Sec24d, Mlxipl, Gas2l2, Grm8, Pdap1, Sco2,
Ttc9b, Tril, Arpc1b, Nkd1, Anxa2, Ntrk1, Tes, Tmem151b, Sec14l1, Nkx2-6, Ppp3ca, Mapkapk5, Pax7, Dhrs3, Glis1, Col2a1, Ovol1, Grid1, Rmnd5b, Myo10, Cd244a, Gpn3, Ep300, Megf8, Dpysl5,
Scrt1, Insl3
